THRB (thyroid hormone receptor beta)
Homo sapiens, ChIP-Atlas target genes

Method: ChIP-seq peaks within 1 kb of the transcription start site, averaged over public experiments; at most 1,000 genes are listed

Genes ranked by mean peak score (1000):
WDR74, NPAS4, NUDT15, DNAJB4, USP32, ADAM17, DENND4B, FLYWCH2, WDFY2, TMCO6, SIRT4, DOT1L, MTRNR2L2, OGFOD2, TCIRG1, ARSB, PPP6R3, ADGRG3, EEF2, TP53INP2, ACSM2B, COQ10A, NR1D1, ABCC6, PNISR,
TMEM259, OXA1L, ACSM2A, XKR7, SLC45A4, TSLIG2, TIGD2, RB1CC1, C11orf91, TECPR1, GPATCH8, TBCEL-TECTA, TBCEL, UAP1, POLDIP3, CYB5R4, MTRNR2L8, NRL, AIFM2, IQSEC3, TIMM13, MTFR2, VAMP5, WDR55, SERPINE1,
ATOSA, PRSS27, SLC30A1, ATP1B1, ATP5MC3, TBP, PSMB1, RBAK-RBAKDN, RBAK, EHMT2, C2, PSMC3IP, PHAF1, POTEF, TBX6, HEXIM1, APOA5, HTR5A, CENPA, OBSL1, INHA, IRF9, HNRNPUL1, CYP1A1, DDX39B,
C12orf57, ETV4, RCAN3, CA5A, NDUFAB1, YBX2, NEDD9, BHLHA15, ZBTB20, SULT1A2, SLC23A2, ORAI1, HSPA8, CHD3, GNAT2, AMPD2, AJUBA, TMBIM6, STAT5B, SRCAP, LOC730183, DCAF11, SMARCD2, CABLES2, ASCC2,
ARSF, MYDGF, ARHGAP24, ZSWIM1, GBE1, PCNA, CDS2, PAFAH2, TRAPPC12, GGT7, TNS1, SDF2L1, GLTPD2, ZFYVE19, DNAJC17, CLUL1, SEC14L4, TTI2, YJU2, SLC25A35, NRTN, SSC4D, PRR3, GNL1, H3C7,
RIN2, JMY, CTDP1, OXSM, NGLY1, HDGFL2, MXRA7, CORO7-PAM16, CORO7, TRAPPC14, TBCCD1, DNAJB11, TP53I3, NAALADL1, DAB2, ATXN3, DDAH2, MFF, SLC35D2, TMEM182, SLC67A2, ZNF165, FABP6, PPP6R1, PARL,
NFKBIA, CLIC1, H3C4, ERRFI1, SERPINB1, ZGPAT, ARFRP1, CHID1, CELSR3, ANTXR1, NDE1, MARF1, RHBDD1, IRS1, PSMC4, BHLHE40, USP42, IRF5, RPS8, UGT2A3, MFN2, NAALAD2, GTF2H4, TPCN1, DRC10,
C6orf136, NAA50, ATP6V1A, NUP155, DQX1, BOLA3, NQO2, UBP1, GLRA1, GSTA4, IFRD1, OSBP2, USP30, PCGF1, IFITM2, EXOC6, NBEAL1, EVI5, LIN54, C3, NIPAL2, TACO1, IL13RA1, CX3CL1, ZC3H10,
CEP41, NEURL2, CTSA, M6PR, KLRG1, ROCK2, PHKA2, RIMOC1, ZNF773, ACYP2, ZNF843, UNKL, TIMMDC1, MYLK3, ASAH1, CNIH1, EPM2A, ARHGEF16, ADD3, SLC22A10, APOA2, CCDC125, PIM1, CYP4F11, TRMT61B,
ENOSF1, AMBP, HSD17B14, HADHB, HADHA, EPHA10, YTHDF2, CYTH1, GABPA, ATP5PF, CCDC174, ANXA9, GSN, CIROP, OPLAH, PMPCB, DLC1, CPLX2, FGA, CARNMT1, RCC2, TMEM169, PECR, PURA, BAG6,
MKNK1, ARHGEF12, ZNF12, ZBTB21, UMPS, NEK6, HGFAC, INTS7, DTL, ZNF615, TTC39C, KAT6B, GPR160, F2, ZC2HC1C, ACYP1, STAT6, OSBPL9, SKIL, SLC12A4, NOP16, HIGD2A, CASP10, RASSF10, AMBRA1,
PIPOX, XPO7, RMND5A, RIN1, NGEF, RASSF4, ISOC2, JARID2, ACOX2, LCK, NUP214, DEAF1, RIMBP3C, RIMBP3B, PICALM, ZFP64, ATAD1, WASHC2C, GSE1, EIF3A, GSK3A, ATP6V0E2, KIAA1217, BMPR1A, GPR137,
NLRC4, L1CAM, RAB17, CC2D1B, SPMIP10, KAT6A, CHD1, TBC1D17, AKT1S1, AMT, AMN, MC1R, LFNG, APOC1, SLC25A42, SLC25A36, ZNF672, CUL7, ARFGEF2, ALKBH7, SPATC1L, TARS1, RAB37, DEPP1, WSB2,
EIF3C, CASC3, SERPINC1, PATL1, HAAO, GATD3B, GATD3, KMT5C, ACY1, MSH4, SIKE1, IMPA1, GPR108, FAM107B, POLD1, ZC3H12D, F13B, CDK16, KATNA1, TJP2, PDE4D, STAP2, RPAP1, ELP6, HLTF,
PCSK1N, NIBAN2, TRIM74, LAMTOR1, S100A16, FAM177A1, RBBP5, HINT2, SCRT1, PRDX1, PDE6G, GPN3, FAM216A, ZNF337, PCYT2, H1-2, PCK1, NDUFS4, CDC14B, LGR6, TRIM44, FASTKD1, TPR, PLTP, ODR4,
POLR2J3, CZIB, FAAP24, CEP89, PGAP2, SERPINF1, NDUFS3, KBTBD4, MMD, TGDS, TSKU, NDUFAF5, ESF1, CD276, PDE4A, SLC25A6, SLC16A5, DYNLT1, PHKA1, MELK, TSLIG1, RBBP4, SCOC, CYP21A2, IKZF2,
ANKS4B, CHN1, ST3GAL6, MMP15, SCAMP3, SZT2, MED8, RALGAPA2, MYL6, LPCAT3, ZNF706, SYNCRIP, CFB, POC1B-GALNT4, H2BC5, DHCR24, C11orf24, DONSON, SETD5, LZTR1, WNK4, TAGLN2, NDUFA2, IK, CEL,
KBTBD7, ITFG2, SPACA6, CRLS1, ECE1, TMEM179B, FBLIM1, ZBTB17, F7, HPCAL1, NR0B2, GK, FAXDC2, H3C10, UBB, ZNF574, RAB5B, GJB2, BRD7, ORAI3, MAD2L1BP, AFG1L, ZNF101, IL27, DCDC2,
SLC5A10, NFE2, ZCWPW1, MEPCE, KLHL18, KIF9, FUT6, NRSN2, CDKN2AIP, TRIM46, MRPS18B, KRTCAP2, TMEM86A, PTPMT1, CELF1, BARHL1, WDR1, H2BC15, H2AC15, EIF4G1, PGC, H4C3, GPCPD1, STX16, GMPS,
USP31, EGLN2, H2BC4, H2AC6, DSTYK, SRSF9, PTP4A2, DYNLL1, NANP, GLT8D1, CPPED1, SRXN1, SLC26A1, TMEM9, RPH3AL, AHCY, SLC51B, PRAP1, USP17L5, USP17L30, USP17L29, USP17L28, USP17L27, USP17L26, USP17L25,
USP17L24, HP, CACFD1, ATR, MBD6, FUT5, USP17L18, USP17L11, MRPS31, SPRING1, RNFT2, KLHL30, NR2F1, CFL2, ZBTB4, TPRA1, POLR2A, MOB1B, SCRIB, HSCB, EML2, CHEK2, THAP5, GNPDA2, DNAJB9,
SNAP25, POLR3E, SUPT5H, CHD4, CCNL1, POM121C, ADGRA1, ACER3, CHCHD1, ZNF823, PDSS1, SERTAD3, LHFPL5, DENND2D, CDK12, MCCD1, ADCY10, MRPL4, IL32, ADGRG1, SLC35A2, WHR1, DXO, UTS2B, CCDC50,
TTC7A, SREBF1, TSPOAP1, ZCCHC24, NFE2L2, CYBA, ADARB1, HSP90AB1, TEF, STAM2, JAML, RAB12, COX18, ZCCHC7, ERAP1, SLC38A8, GAGE8, GAGE2E, GAGE2D, GAGE13, TSPAN7, RFC1, PDSS2, OGDHL, DYNLT4,
GAGE2C, GAGE2B, GAGE2A, EXOC2, BTBD19, ZC3H7A, GGA1, PRMT2, IFTAP, ABCA2, S100A2, DHDDS, CCSER2, MRPL27, EME1, ADAP1, ZSCAN31, MYADM, ZNF383, KMT2E, NUF2, CRKL, CHGB, ALLC, TMEM98,
GFI1B, HPCA, UBE2I, HNMT, DNMT3A, ARL1, ARFGAP2, GTF3C3, LSM8, BAIAP2, SRSF3, NBPF12, HYAL2, CDK19, LBX2, TRAPPC9, ECH1, IMMT, DCK, SPA17, SIAE, MST1, H4C8, CCL23, C1RL,
HEMK2, TMEM14B, NOM1, P2RX6, ZNF142, BCS1L, GRB7, DCAF7, UTP14C, TPRN, SKAP2, PRICKLE3, NBPF1, MRPL40, HIRA, CHCHD2, SDCBP2, CLDN12, RNF144B, BCOR, B3GALT4, MAPK8, HSD3B7, TOMM40, ATAD3C,
MAPK8IP2, ERICH6, EDEM1, PPIL2, NPPB, CEP192, AHCYL2, SLC22A4, MYLIP, GOLGA1, CAP1, EIF4G2, AKAP19, SAV1, RARA, NRAS, SRSF7, FNDC5, HDDC3, CCNG1, ZNF3, TSPAN4, HIP1, FIZ1, EXOSC6,
RAP1GDS1, NNMT, CPVL, SHC1, GTPBP3, CKS1B, ISG20, EBPL, SPDYE14, SPDYE10, MUS81, MAPKAPK5, DDC, RPS6KB2, FAM43B, RIN3, MRPL34, GREB1, CCNI, ABHD8, ZRANB2, NME1-NME2, NME1, ZSWIM9, LIG1,
HPN, ZNG1B, CABIN1, PDP2, ARHGAP6, SHF, SARS2, MRPS12, POFUT4, ARRDC4, MOGAT3, SULT2A1, NEK2, H4C15, H4C14, GBA1, THPO, GTPBP2, EFR3A, DNASE1, ARL2BP, SLC49A4, SELENOP, NUFIP2, EEIG1,
DNTTIP2, SRFBP1, SCARB1, ZNF572, XRCC4, TTC39B, TMEM167A, SMYD5, MAP1S, HES1, FEM1A, ABCD2, EBF4, KLHL20, FASTKD4, CLPX, PTGR2, IL6ST, CYC1, MTRFR, AGMAT, AGT, ZFPM1, RPL37, NRBF2,
SST, DMAP1, PPFIA4, TSC22D4, PTK2, TTC21B, BCL9, ATF2, LUC7L2, IFITM3, FMC1-LUC7L2, FMC1, CAPN15, WDR35, HRCT1, ATP5MC2, ZNF451, VPS25, TFPT, PRPF31, STK16, PDCD5, GLB1L, APC2, ANAPC5,
FUS, SYS1, ZCWPW2, POM121, NDUFS7, EIF1, AZI2, PPP1R11, NEDD1, PRAME, TOMM20L, MTA3, LOC110384692, KCNG3, FBXW4, DNAJB14, CDK5RAP1, C4B_2, C4B, C4A, ZNF529, STK40, KRABD2, ZNF414, GOPC,
ZYG11B, SMG7, SLC16A3, ITPK1, DMPK, SRCIN1, SNX2, PRKACA, LEO1, IQUB, CMC2, CDC42BPG, H4C12, TBC1D30, PCGF3, GNS, CCL20, CSKMT, C11orf98, PDK4, NDUFAF6, GZF1, RPS6KA5, PNPO, DGLUCY,
ZNF417, RRP15, RCL1, POLG2, ZFAND6, TMBIM1, TEX10, FBXO31, UCKL1, SLC39A3, PTPN4, WIPI1, ZNF669, USP48, CCNJ, HECTD4, C17orf58, TRMO, SAA4, H4C2, COMMD2, CEP135, ATP6V0D1, ANXA2, AMD1,
CDC73, ZNF296, PHKB, KIF3B, ITFG1, GEMIN7, FAM53C, CDC25C, POC1A, COX16, AMMECR1L, ADK, RABEPK, HDDC2, FLOT1, TK1, RAPGEF2, TP53INP1, H2BC11, H2AC11, TTC33, PGLS, GPT, DLK2, B3GNT8,
ZDHHC11, SNAPC5, ECSIT, TLCD1, PRKRIP1, ILRUN, WASF2, TUBB3, SS18, NFILZ, HNRNPL, FAM161B, COX14, COQ6, ARL6IP1, AOC3, PRKAB2, CHD1L, NCOA7, EFHB, SMIM14, RELT, CCL15, TTC38, SSBP1,
SPATA2, MED23, CCDC80, ANGEL2, PLA2G6, PHF12, SEPTIN5, PACSIN2, LINGO3, CLDN14, CD68, ASXL1, ZNRF3, ZBTB33, PMS1, ORMDL1, MASP2, AHSG, ADSS1, NBR1, MDGA1, MFSD1, G6PC1, COMMD4, ZNF74,
TOB2, THOC5, SH3PXD2A, RAB1B, PTAFR, HMGA1, HK1, DPP9, ANXA7, SH2B1, MFSD8, FBXL18, ABHD18, PSMD10, NCOR2, ELP5, CTDNEP1, ATG4A, ZNF853, PDE5A, INTS5, GSK3B, EIF2D, CIC, BZW1,
TRAK2, STRADB, NHLRC1, NDRG2, INVS, ERP44, C1QL4, ZBTB45, SCRN2, RSRP1, PPP2R5B, LCAT, EP300, BRD3OS, KREMEN1, AARS1, USP3, SLC25A22, ZNG1E, MARCHF2, DSN1, KRT8, KLF6, KIAA0232, CUEDC1,
IFT56, RPUSD2, NAT8, LIMS2, DARS1, CACYBP, PRMT5, NUBP1, MOV10L1, VARS1, SUN2, MSL2, GET4, CSTF1, CHUK, AURKA, RANBP3, NAGK, NR1H3, ACP2, IPO13, CD14, SOX18, DHRS4, CBLL1
